Tropomodulins (TMOD)
Homo sapiens, HGNC gene groups

Tropomodulin is a protein which binds and caps the minus end of actin (the 'pointed' end), regulating the length of actin filaments in muscle and non-muscle cells. The protein functions by physically blocking the spontaneous dissociation of ADP -bound actin monomers from the minus end of the actin fibre. This, along with plus end capping proteins, such as capZ stabilise the structure of the actin filament. End capping is particularly important when long-lived actin filaments are necessary, for example: in myofibrils. Inhibition of tropomodulin capping activity leads to dramatic increase in thin filament length from its pointed end. References: PMID:20650902.

Identifier: HGNC group 1140
Child terms with annotated genes: Leiomodins (LMOD) (3)

Members (4):
TMOD4, TMOD1, TMOD3, TMOD2

Further genes annotated to more specific terms (3):
- LMOD1 (leiomodin 1)
- LMOD2 (leiomodin 2)
- LMOD3 (leiomodin 3)
